# poly-pyrimidine tract binding

Organism: Homo sapiens
Source: Harmonizome dataset GO Molecular Function Annotations 2025
Set type: molecular function
Association: gene-molecular function associations from curated gene annotations
Measurement: association by literature curation

Interacting selectively and non-covalently with any stretch of pyrimidines (cytosine or uracil) in an RNA molecule. (Gene Ontology, GO_0008187)

Genes (26):
- KHDRBS1 (KH RNA binding domain containing, signal transduction associated 1)
- RBMS3 (RNA binding motif single stranded interacting protein 3)
- RBMS2 (RNA binding motif single stranded interacting protein 2)
- DIS3L2 (DIS3 like 3'-5' exoribonuclease 2)
- HNRNPU (heterogeneous nuclear ribonucleoprotein U)
- FMR1 (fragile X messenger ribonucleoprotein 1)
- U2AF2 (U2 small nuclear RNA auxiliary factor 2)
- RBMS1 (RNA binding motif single stranded interacting protein 1)
- PABPC1 (poly(A) binding protein cytoplasmic 1)
- PTBP1 (polypyrimidine tract binding protein 1)
- MCRS1 (microspherule protein 1)
- PABPC1L2A (poly(A) binding protein cytoplasmic 1 like 2A)
- IFIT5 (interferon induced protein with tetratricopeptide repeats 5)
- RBM11 (RNA binding motif protein 11)
- PABPC4L (poly(A) binding protein cytoplasmic 4 like)
- ATXN1 (ataxin 1)
- PABPC3 (poly(A) binding protein cytoplasmic 3)
- DAZAP1 (DAZ associated protein 1)
- PABPC5 (poly(A) binding protein cytoplasmic 5)
- PNPT1 (polyribonucleotide nucleotidyltransferase 1)
- HNRNPH1 (heterogeneous nuclear ribonucleoprotein H1)
- PATL1 (PAT1 homolog 1, processing body mRNA decay factor)
- HNRNPC (heterogeneous nuclear ribonucleoprotein C)
- SSB (small RNA binding exonuclease protection factor La)
- PABPC4 (poly(A) binding protein cytoplasmic 4)
- PABPC1L (poly(A) binding protein cytoplasmic 1 like)

Link: http://amigo.geneontology.org/amigo/term/GO:0008187
